GO term: protein tag activity
Species: Candida albicans SC5314
Database: Gene Ontology annotations
Description: A molecular function exhibited by a protein that is covalently attached (AKA tagged or conjugated) to another protein where it acts as a marker, recognized by the cellular apparatus to target the tagged protein for some cellular process such as modification, sequestration, transport or degradation.
Identifier: GO:0031386
Synonyms: protein tag; ubiquitin-like protein modifier
Parent terms: is a molecular tag activity
Aspect: molecular function
Evidence codes: IBA biological aspect of ancestor; IDA direct assay; IGI genetic interaction; IPI physical interaction; ISS sequence or structural similarity

Genes annotated directly (7):
- SMT3 (SUMO family protein): enables, IDA PMID:15277521; ISS PMID:15277521; IBA
- UBI4 (ubiquitin): enables, IGI with SGD:S000003962 PMID:12742065; ISS PMID:8912164; IBA
- ATG12: enables, IBA
- RUB1 (NEDD8 family protein): enables, IPI with CGD:CAL0000107 PMID:22080453; IBA
- HUB1: enables, IBA
- CAALFM_C111160CA (ubiquitin-related modifier): enables, IBA
- UBI3 (ubiquitin-ribosomal 40S subunit protein S31 fusion protein): enables, IGI with SGD:S000004157 PMID:11054822; ISS PMID:11054822; IBA
